Organism: Homo sapiens
Source: TransmiR v3, ChIP-seq

Level 1: binding at a predicted promoter (2):
hsa-mir-12136, hsa-mir-8089

Level 2: binding at a promoter supported by high-throughput data (3):
- hsa-mir-6866
- hsa-mir-6894
- hsa-mir-6895

Transcription factor: ZSCAN23 (zinc finger and SCAN domain containing 23)
